Relations of Homo sapiens CDCA7L in curated interaction databases, through Pathway Commons

CDCA7L interacts with ABT1 (IntAct/BioGRID) [PMID 25416956]; ANKRD1 (IntAct/BioGRID) [PMID 32296183]; ANKRD11 (IntAct/BioGRID) [PMID 24722188, 32296183]; ANKRD23 (IntAct/BioGRID) [PMID 32296183]; AVPI1 (IntAct/BioGRID) [PMID 32296183]; AXIN1 (BioGRID) [PMID 26871637]; BAG5 (IntAct/BioGRID) [PMID 32296183]; BEND7 (IntAct/BioGRID) [PMID 25416956]; BRD4 (BioGRID) [PMID 32416067]; BRPF1 (IntAct/BioGRID) [PMID 32296183]; BYSL (IntAct/BioGRID) [PMID 25416956]; C9orf78 (BioGRID) [PMID 35241646]; CARD9 (IntAct/BioGRID) [PMID 25416956, 29892012]; CAVIN1 (IntAct/BioGRID) [PMID 32296183]; CCDC116 (IntAct/BioGRID) [PMID 32296183]; CCDC33 (BioGRID) [PMID 25416956]; CEP70 (IntAct/BioGRID) [PMID 25416956, 29892012, 32296183]; CTNNBL1 (IntAct/BioGRID) [PMID 25416956, 29892012]; DAXX (IntAct/BioGRID) [PMID 25416956]; DEDD2 (BioGRID) [PMID 25416956]; DMAP1 (IntAct/BioGRID) [PMID 32296183]; DOT1L (BioGRID) [PMID 35850772]; EIF4A3 (IntAct/BioGRID) [PMID 25416956]; ELAVL1 (BioGRID) [PMID 19322201]; EZH2 (IntAct/BioGRID) [PMID 26496610].
CDCA7L interacts with FAM217B (IntAct/BioGRID) [PMID 32296183]; FAM9B (IntAct/BioGRID) [PMID 25416956]; FGFR3 (IntAct) [PMID 32814053]; GOLGA2 (IntAct/BioGRID) [PMID 32296183]; GPRASP3 (IntAct/BioGRID) [PMID 32296183]; H2BC21 (BioGRID) [PMID 35271311]; H4C1 (BioGRID) [PMID 30804502]; H4C11 (BioGRID) [PMID 30804502]; H4C12 (BioGRID) [PMID 30804502]; H4C13 (BioGRID) [PMID 30804502]; H4C14 (BioGRID) [PMID 30804502]; H4C15 (BioGRID) [PMID 30804502]; H4C16 (BioGRID) [PMID 30804502]; H4C2 (BioGRID) [PMID 30804502]; H4C3 (BioGRID) [PMID 30804502]; H4C4 (BioGRID) [PMID 30804502]; H4C5 (BioGRID) [PMID 30804502]; H4C6 (BioGRID) [PMID 30804502]; H4C8 (BioGRID) [PMID 30804502]; H4C9 (BioGRID) [PMID 30804502]; HDGFL2 (BioGRID) [PMID 33961781]; HNF4A (BIND) [PMID 14988562]; HRAS (IntAct) [PMID 32814053]; HSF2BP (IntAct/BioGRID) [PMID 32296183]; ING5 (IntAct/BioGRID) [PMID 25416956].
CDCA7L interacts with JADE2 (IntAct/BioGRID) [PMID 32296183]; KRTAP10-7 (IntAct/BioGRID) [PMID 25416956]; LMNA (IntAct) [PMID 32814053]; LMO1 (IntAct/BioGRID) [PMID 25416956]; MCRS1 (IntAct/BioGRID) [PMID 32296183]; MDFI (IntAct/BioGRID) [PMID 25416956, 32296183]; MEN1 (BioGRID) [PMID 35850772]; MEOX2 (BioGRID) [PMID 32296183]; MFAP1 (IntAct/BioGRID) [PMID 25416956]; MLH1 (IntAct/BioGRID) [PMID 27229929, 32296183]; MORN3 (IntAct/BioGRID) [PMID 25416956]; MRPL28 (IntAct/BioGRID) [PMID 32296183]; MYC (IntAct/DIP/BioGRID) [PMID 15994933, 16829576]; NDUFB7 (IntAct/BioGRID) [PMID 32296183]; NOL12 (IntAct/BioGRID) [PMID 32296183]; NOP2 (IntAct/BioGRID) [PMID 25416956]; PBX1 (IntAct/BioGRID) [PMID 32296183]; PBX2 (IntAct/BioGRID) [PMID 32296183]; PICK1 (IntAct/BioGRID) [PMID 32296183]; PIH1D1 (IntAct/BioGRID) [PMID 32296183]; PIP4K2B (IntAct/BioGRID) [PMID 32296183]; PPP1R16A (IntAct/BioGRID) [PMID 32296183]; PPP1R16B (IntAct/BioGRID) [PMID 25416956]; PRDM14 (IntAct/BioGRID) [PMID 25416956, 32296183]; PRPF31 (IntAct/BioGRID) [PMID 25416956, 25910212].
CDCA7L interacts with PSIP1 (BioGRID) [PMID 23508102, 27013196]; RRP7A (IntAct/BioGRID) [PMID 32296183]; S100A6 (BioGRID) [PMID 33961781]; SNRNP48 (IntAct/BioGRID) [PMID 32296183]; SPRED1 (IntAct) [PMID 32814053]; SSX1 (IntAct/BioGRID) [PMID 32296183]; SSX2IP (IntAct/BioGRID) [PMID 25416956]; STX11 (IntAct/BioGRID) [PMID 25416956]; SUV39H1 (IntAct/BioGRID) [PMID 23455924]; SUZ12 (BioGRID) [PMID 27634302]; TADA2A (IntAct/BioGRID) [PMID 25416956]; TFPT (IntAct/BioGRID) [PMID 25416956]; TM9SF4 (IntAct/BioGRID) [PMID 26496610]; TNNI1 (IntAct/BioGRID) [PMID 32296183]; TRAF3IP3 (IntAct/BioGRID) [PMID 25416956]; TRIM42 (IntAct/BioGRID) [PMID 25416956]; UBL4A (IntAct/BioGRID) [PMID 25416956]; UTP3 (IntAct/BioGRID) [PMID 25416956]; VDR (BioGRID) [PMID 21988832]; ZDHHC17 (IntAct) [PMID 24705354]; ZGPAT (IntAct/BioGRID) [PMID 21516116, 26871637, 32296183]; ZNF250 (IntAct/BioGRID) [PMID 25416956]; ZNF438 (IntAct/BioGRID) [PMID 32296183]; ZNF620 (IntAct/BioGRID) [PMID 32296183]; ZNF821 (IntAct/BioGRID) [PMID 25416956].